LRIF1 (Homo sapiens): relations recorded in curated interaction databases

LRIF1 interacts with ABAT (BIND) [PMID 15383276]; ADNP (BioGRID) [PMID 24981860]; ADNP2 (BioGRID) [PMID 24981860]; ADPRH (BIND) [PMID 15383276]; ADSS2 (BIND) [PMID 15383276]; AHDC1 (BioGRID) [PMID 24981860]; AKR1C3 (BioGRID/HPRD) [PMID 16169070]; ALAS2 (BIND) [PMID 15383276]; ALG3 (HPRD) [PMID 16169070]; ALPL (BIND) [PMID 15383276]; ANKRD24 (BioGRID) [PMID 16169070]; ANXA1 (IntAct/BioGRID) [PMID 21900206]; ANXA7 (IntAct/BioGRID) [PMID 21900206]; APLP1 (BIND/BioGRID) [PMID 15383276]; ARF1 (IntAct) [PMID 23542155]; ARHGEF1 (IntAct) [PMID 32203420]; ARHGEF16 (IntAct) [PMID 32203420]; ARL3 (BioGRID/HPRD) [PMID 16169070]; ASF1A (BioGRID) [PMID 34079125]; ATF3 (BioGRID/HPRD) [PMID 16169070]; ATP1B1 (BioGRID/HPRD) [PMID 16169070]; ATRX (BioGRID) [PMID 34780483]; AZIN2 (IntAct/BioGRID) [PMID 28514442, 33961781]; BANP (IntAct/BioGRID) [PMID 32296183]; BARD1 (BIND/IntAct/BioGRID) [PMID 15383276].
LRIF1 interacts with BCAT1 (IntAct/BioGRID) [PMID 26186194, 28514442]; BIN1 (IntAct) [PMID 31413325]; BMI1 (BioGRID/HPRD) [PMID 16169070]; BOC (BioGRID/HPRD) [PMID 16169070]; BRD7 (BIND/IntAct/BioGRID) [PMID 15383276]; BRMS1 (BioGRID/HPRD) [PMID 16169070]; C3orf52 (BioGRID) [PMID 33961781]; CALR (IntAct/BioGRID) [PMID 21900206]; CARD8 (IntAct/BioGRID) [PMID 26186194, 28514442, 33961781]; CBLN4 (IntAct/BioGRID) [PMID 28514442]; CBX1 (IntAct/BioGRID/HPRD) [PMID 16169070, 23542155, 24981860, 27705803]; CBX3 (IntAct/BioGRID) [PMID 21888893, 23542155, 24981860, 27705803, 32296183, 33961781 and 1 more]; CBX5 (IntAct/BioGRID) [PMID 20562864, 21900206, 23542155, 24981860, 27705803, 32296183]; CCDC106 (BioGRID/HPRD) [PMID 16169070]; CCDC71L (BioGRID) [PMID 24981860]; CDC42 (BioGRID/HPRD) [PMID 16169070]; CDH23 (BioGRID) [PMID 33961781]; CDKN1A (IntAct/BioGRID) [PMID 21900206]; CDKN2C (BioGRID/HPRD) [PMID 16169070]; CEP126 (IntAct) [PMID 15383276]; CETN3 (BioGRID/HPRD) [PMID 16169070]; CHAF1A (BioGRID) [PMID 24981860]; CHAF1B (IntAct/BioGRID) [PMID 24981860, 26496610]; CHAMP1 (BioGRID) [PMID 24981860]; CHD3 (BIND/IntAct/BioGRID/HPRD) [PMID 15383276].
LRIF1 interacts with CHD4 (BioGRID) [PMID 24981860]; CKMT2 (BioGRID/HPRD) [PMID 16169070]; COX17 (BioGRID/HPRD) [PMID 16169070]; CPE (BioGRID/HPRD) [PMID 16169070]; CRACR2A (IntAct/BioGRID) [PMID 32296183]; CRADD (BioGRID/HPRD) [PMID 16169070]; CRCP (IntAct/BioGRID) [PMID 32296183]; CRCT1 (BioGRID/HPRD) [PMID 16169070]; CRIPTO (BioGRID/HPRD) [PMID 16169070]; CRYBG2 (BioGRID) [PMID 33961781]; DCPS (BioGRID) [PMID 29478914]; DCTN3 (IntAct/BioGRID) [PMID 26496610]; DDIT4 (BioGRID/HPRD) [PMID 16169070]; DDX42 (IntAct/BioGRID) [PMID 26496610]; DNAI7 (IntAct/BioGRID) [PMID 28514442]; DNAJC13 (IntAct/BioGRID) [PMID 26496610]; DQX1 (IntAct/BioGRID) [PMID 28514442, 33961781]; DSN1 (BioGRID) [PMID 24981860]; DYNLL1 (IntAct) [PMID 23542155]; DYNLT1 (BioGRID) [PMID 26638075]; E2F6 (BioGRID) [PMID 24981860]; EIF6 (BioGRID/HPRD) [PMID 16169070]; EIPR1 (IntAct/BioGRID) [PMID 26186194, 28514442]; ELF1 (IntAct/BioGRID) [PMID 35140242]; ELF4 (IntAct/BioGRID) [PMID 35140242].
LRIF1 interacts with EMILIN1 (IntAct/BioGRID) [PMID 28514442, 33961781]; ESR1 (BioGRID) [PMID 17455211]; ETHE1 (BioGRID/HPRD) [PMID 16169070]; FANCD2 (BioGRID) [PMID 31180492]; FAS (BioGRID/HPRD) [PMID 16169070]; FBXO38 (BioGRID) [PMID 30804394]; FEZ1 (BIND/IntAct/BioGRID) [PMID 15383276]; FHL2 (IntAct/BioGRID) [PMID 32296183]; FOSL2 (IntAct/BioGRID) [PMID 32296183]; FOXD4L6 (IntAct) [PMID 32814053]; FXR1 (BioGRID/HPRD) [PMID 16169070]; GADD45A (BioGRID) [PMID 33961781]; GADD45G (BIND/IntAct/BioGRID/HPRD) [PMID 15383276, 32296183]; GC (BioGRID/HPRD) [PMID 16169070]; GIT1 (BIND/IntAct/BioGRID/HPRD) [PMID 15383276]; GPRASP2 (BIND/IntAct/BioGRID) [PMID 15383276]; GSPT1 (IntAct) [PMID 23542155]; GSTM4 (BioGRID/HPRD) [PMID 16169070]; H2BC10 (IntAct/BioGRID) [PMID 25281560, 34079125]; H2BC21 (BioGRID) [PMID 35271311]; H2BC4 (IntAct/BioGRID) [PMID 25281560, 34079125]; H2BC6 (IntAct/BioGRID) [PMID 25281560, 34079125]; H2BC7 (IntAct/BioGRID) [PMID 25281560, 34079125]; H2BC8 (IntAct/BioGRID) [PMID 25281560, 34079125]; H3-3A (BioGRID) [PMID 36089195].
LRIF1 interacts with H3-3B (BioGRID) [PMID 36089195]; H3-4 (BioGRID) [PMID 20850016]; H3C1 (IntAct/BioGRID) [PMID 25281560, 36089195]; H3C10 (IntAct/BioGRID) [PMID 25281560, 36089195]; H3C11 (IntAct/BioGRID) [PMID 25281560, 36089195]; H3C12 (IntAct/BioGRID) [PMID 25281560, 36089195]; H3C2 (IntAct/BioGRID) [PMID 25281560, 36089195]; H3C3 (IntAct/BioGRID) [PMID 25281560, 36089195]; H3C4 (IntAct/BioGRID) [PMID 25281560, 36089195]; H3C6 (IntAct/BioGRID) [PMID 25281560, 36089195]; H3C7 (IntAct/BioGRID) [PMID 25281560, 36089195]; H3C8 (IntAct/BioGRID) [PMID 25281560, 36089195]; H4C1 (BioGRID) [PMID 30804502]; H4C11 (BioGRID) [PMID 30804502]; H4C12 (BioGRID) [PMID 30804502]; H4C13 (BioGRID) [PMID 30804502]; H4C14 (BioGRID) [PMID 30804502]; H4C15 (BioGRID) [PMID 30804502]; H4C16 (BioGRID) [PMID 30804502]; H4C2 (BioGRID) [PMID 30804502]; H4C3 (BioGRID) [PMID 30804502]; H4C4 (BioGRID) [PMID 30804502]; H4C5 (BioGRID) [PMID 30804502]; H4C6 (BioGRID) [PMID 30804502]; H4C8 (BioGRID) [PMID 30804502].
LRIF1 interacts with H4C9 (BioGRID) [PMID 30804502]; HAP1 (BIND/BioGRID) [PMID 15383276]; HAUS5 (IntAct/BioGRID) [PMID 26496610]; HLA-DQA1 (BioGRID/HPRD) [PMID 16169070]; HMGB1 (BioGRID/HPRD) [PMID 16169070]; HMOX2 (BioGRID/HPRD) [PMID 16169070]; HRAS (IntAct) [PMID 30194290]; HSPB1 (BioGRID/HPRD) [PMID 16169070]; HSPB3 (BioGRID/HPRD) [PMID 16169070]; HSPBP1 (BioGRID/HPRD) [PMID 16169070, 32296183]; HSPE1 (BioGRID/HPRD) [PMID 16169070]; ID2 (BioGRID/HPRD) [PMID 16169070]; IKZF5 (IntAct/BioGRID) [PMID 28514442]; IL17RA (IntAct/BioGRID) [PMID 28514442]; IMMT (BIND/IntAct/BioGRID/HPRD) [PMID 15383276]; KAT5 (BIND/IntAct/BioGRID) [PMID 15383276]; KAT7 (BIND/IntAct/BioGRID) [PMID 15383276]; KBTBD7 (BIND/BioGRID) [PMID 15383276]; KCNE3 (IntAct/BioGRID) [PMID 21900206]; KCTD17 (IntAct) [PMID 32814053]; KLF16 (IntAct/BioGRID) [PMID 35140242]; KLF3 (IntAct) [PMID 32814053]; KLHL20 (BioGRID/HPRD) [PMID 16169070]; KLHL40 (IntAct/BioGRID) [PMID 28514442, 33961781]; KLK10 (BioGRID/HPRD) [PMID 16169070].
LRIF1 interacts with L3MBTL2 (BioGRID) [PMID 24981860]; LAMA4 (BioGRID/HPRD) [PMID 16169070]; LAMTOR5 (BioGRID/HPRD) [PMID 16169070]; LMNB2 (BioGRID) [PMID 33961781]; MAD2L1BP (BioGRID/HPRD) [PMID 16169070]; MGA (BioGRID) [PMID 24981860]; MIS12 (BioGRID) [PMID 24981860]; MLLT3 (BioGRID/HPRD) [PMID 16169070]; MNAT1 (BioGRID/HPRD) [PMID 16169070]; MOB4 (BioGRID) [PMID 16169070]; MPHOSPH6 (BioGRID/HPRD) [PMID 16169070]; MRPS12 (BioGRID/HPRD) [PMID 16169070]; MRPS6 (BioGRID/HPRD) [PMID 16169070]; MTHFSD (IntAct/BioGRID) [PMID 26496610]; MVD (IntAct/BioGRID) [PMID 26496610]; MYC (BioGRID) [PMID 30415952]; NACA (BioGRID/HPRD) [PMID 16169070]; NCAPH2 (IntAct/BioGRID) [PMID 28514442, 33961781]; NCKIPSD (IntAct/BioGRID) [PMID 26496610]; NMNAT2 (BioGRID) [PMID 33961781]; NOC2L (IntAct/BioGRID/HPRD) [PMID 16189514]; NPM1 (BioGRID) [PMID 17455211]; NR2C2 (BioGRID) [PMID 30463901]; NR3C1 (BioGRID) [PMID 17455211]; NRAS (IntAct/BioGRID) [PMID 30194290].
LRIF1 interacts with NRBP1 (BioGRID/HPRD) [PMID 16169070]; NSL1 (BioGRID) [PMID 24981860]; NTAQ1 (IntAct/BioGRID) [PMID 32296183]; OLFM2 (IntAct/BioGRID) [PMID 28514442, 33961781]; OSBPL5 (IntAct/BioGRID) [PMID 26496610]; PAEP (BioGRID/HPRD) [PMID 16169070]; PAFAH1B3 (BioGRID/HPRD) [PMID 16169070]; PARP1 (BioGRID) [PMID 34079125]; PCDHA4 (BioGRID/HPRD) [PMID 16169070]; PCDHB11 (IntAct/BioGRID) [PMID 28514442]; PCDHGA5 (IntAct/BioGRID) [PMID 28514442]; PCGF6 (BioGRID) [PMID 24981860]; PDCD5 (BioGRID/HPRD) [PMID 16169070]; PFDN1 (BioGRID/HPRD) [PMID 16169070]; PFN1 (BioGRID/HPRD) [PMID 16169070]; PHB2 (BioGRID) [PMID 24981860]; PIAS4 (BIND/IntAct/BioGRID) [PMID 15383276]; PIN1 (IntAct/BioGRID) [PMID 21900206]; PLEKHA4 (BioGRID/HPRD) [PMID 16169070, 31091453]; PMF1 (BioGRID) [PMID 24981860]; PML (BioGRID) [PMID 17455211]; PNP (BioGRID/HPRD) [PMID 16169070]; POGZ (BioGRID) [PMID 24981860]; POLQ (HPRD) [PMID 16169070]; POLR1C (IntAct/BioGRID) [PMID 32296183].
LRIF1 interacts with POLR1E (BioGRID) [PMID 34079125]; POLR2C (BioGRID/HPRD) [PMID 16169070]; POLR2F (BioGRID) [PMID 33961781]; POLR3F (BioGRID/HPRD) [PMID 16169070]; PPARG (BioGRID) [PMID 17455211]; PPM1G (IntAct/BioGRID) [PMID 26496610]; PPP4R1L (BioGRID) [PMID 33961781]; PQBP1 (BioGRID/HPRD) [PMID 16169070]; PRKAB2 (IntAct/BioGRID) [PMID 32296183]; PRKAR2A (IntAct/BioGRID) [PMID 32296183]; PRMT1 (BioGRID/HPRD) [PMID 16169070]; PRNP (BioGRID) [PMID 36543142]; PRPS2 (BioGRID) [PMID 33961781]; PRR20A (BioGRID) [PMID 28514442, 33961781]; PRR20B (BioGRID) [PMID 28514442, 33961781]; PRR20C (BioGRID) [PMID 28514442, 33961781]; PRR20D (BioGRID) [PMID 28514442, 33961781]; PRR20E (IntAct/BioGRID) [PMID 28514442, 33961781]; PSG9 (BioGRID/HPRD) [PMID 16169070]; PSMB5 (IntAct) [PMID 23542155]; PSMC3 (IntAct/BioGRID) [PMID 26186194, 28514442, 33961781]; PSMD11 (BioGRID/HPRD) [PMID 16169070]; PSMD2 (BioGRID/HPRD) [PMID 16169070]; PSPC1 (BioGRID) [PMID 16169070]; RAB27A (BioGRID/HPRD) [PMID 16169070].
LRIF1 interacts with RAP1B (IntAct/BioGRID) [PMID 21900206]; RARA (BioGRID) [PMID 17455211]; RBM5 (BioGRID/HPRD) [PMID 16169070]; RCC1 (IntAct/BioGRID) [PMID 21900206]; RFC5 (BioGRID/HPRD) [PMID 16169070]; RFPL4B (IntAct/BioGRID) [PMID 26186194, 28514442, 33961781]; RHOH (BioGRID/HPRD) [PMID 16169070]; RIT1 (BioGRID) [PMID 16169070]; RNF10 (BioGRID/HPRD) [PMID 16169070]; RORA (BioGRID) [PMID 17455211]; RPA2 (BioGRID/HPRD) [PMID 16169070]; RPL37A (BioGRID/HPRD) [PMID 16169070]; RPLP1 (BioGRID/HPRD) [PMID 16169070]; RPS19BP1 (BioGRID) [PMID 24981860]; RPS9 (IntAct) [PMID 23542155]; RRM1 (BioGRID/HPRD) [PMID 16169070]; S100A8 (BioGRID/HPRD) [PMID 16169070]; SAT1 (BioGRID/HPRD) [PMID 16169070]; SCAI (BioGRID) [PMID 24981860]; SELENBP1 (BioGRID/HPRD) [PMID 16169070]; SERPINB9 (BioGRID/HPRD) [PMID 16169070]; SETDB1 (BIND/IntAct/BioGRID) [PMID 15383276]; SLC25A13 (HPRD) [PMID 16169070]; SLC3A2 (IntAct) [PMID 32814053]; SLX4 (BioGRID) [PMID 37071664].
LRIF1 interacts with SMCHD1 (IntAct/BioGRID) [PMID 23542155, 26496610]; SMN1 (IntAct/BioGRID/HPRD) [PMID 16169070, 21900206]; SMN2 (IntAct/BioGRID/HPRD) [PMID 16169070, 21900206]; SNRPN (BioGRID/HPRD) [PMID 16169070]; SNU13 (BioGRID/HPRD) [PMID 16169070]; SPATA18 (IntAct/BioGRID) [PMID 32296183]; SPG7 (BioGRID/HPRD) [PMID 16169070]; SPINT2 (IntAct/BioGRID) [PMID 26186194, 28514442, 33961781]; STX5 (BioGRID/HPRD) [PMID 16169070]; SULT1E1 (BioGRID/HPRD) [PMID 16169070]; SUPT4H1 (IntAct/BioGRID) [PMID 21900206]; SUV39H2 (IntAct/BioGRID) [PMID 21900206]; TAF1D (IntAct/BioGRID) [PMID 21900206]; TBL1Y (IntAct/BioGRID) [PMID 28514442, 33961781]; TCTE1 (IntAct) [PMID 26638075]; TERF2IP (BioGRID) [PMID 34079125]; TGIF1 (BioGRID/HPRD) [PMID 16169070]; THRB (BioGRID) [PMID 17455211]; TIPARP (BioGRID) [PMID 35439318]; TK1 (IntAct/BioGRID/HPRD) [PMID 16169070, 21900206]; TLK2 (IntAct/BioGRID) [PMID 32707033]; TRBV2 (BioGRID) [PMID 16169070]; TRDMT1 (BioGRID/HPRD) [PMID 16169070]; TSC22D1 (IntAct/BioGRID) [PMID 21900206]; TSEN15 (IntAct/BioGRID) [PMID 32296183].
LRIF1 interacts with TSPAN6 (BioGRID/HPRD) [PMID 16169070]; UBE2V2 (BioGRID/HPRD) [PMID 16169070]; UNC119 (IntAct/BioGRID) [PMID 32296183]; VIM (BioGRID/HPRD) [PMID 16169070]; VPS26C (IntAct/BioGRID) [PMID 32296183]; VSX2 (IntAct) [PMID 32814053]; WDR5 (BioGRID) [PMID 24981860]; WDR62 (BioGRID) [PMID 16169070]; WIZ (BioGRID) [PMID 24981860]; WWC1 (BioGRID/HPRD) [PMID 16169070]; YY1 (IntAct/BioGRID) [PMID 35140242]; ZBTB14 (IntAct) [PMID 32814053]; ZNF24 (BioGRID/HPRD) [PMID 16169070]; ZNF256 (HPRD) [PMID 16169070]; ZNF280D (BioGRID) [PMID 24981860]; ZNF292 (BioGRID) [PMID 24981860]; ZNF410 (IntAct/BioGRID) [PMID 32296183]; ZNF644 (BioGRID) [PMID 24981860]; ZRANB1 (BioGRID) [PMID 35944360].